Organism: Homo sapiens
Source: MSigDB 2026.2.Hs, KEGG legacy pathways

Members (26):
AKR1B1, B4GALT1, B4GALT2, G6PC1, G6PC2, GAA, GALE, GALK1, GALK2, GALT, GANC, GCK, GLA, GLB1, HK1, HK2, HK3, LALBA, LCT, MGAM, PFKL, PFKM, PFKP, PGM1, PGM2,
UGP2

Gene set: KEGG_GALACTOSE_METABOLISM
Galactose metabolism
Exact source: hsa00052
